TSG101 (tumor susceptibility 101)
Homo sapiens, TFLink, small- and large-scale evidence

Targets (3):
- CEP55 (centrosomal protein 55)
- EGFR (epidermal growth factor receptor)
- REG4 (regenerating family member 4)
